# nickel sulfate

Organism: Homo sapiens
Source: Harmonizome dataset CTD Gene-Chemical Interactions
Set type: chemical
Association: gene-chemical associations by manual literature curation
Measurement: association by literature curation

Genes (73):
SFTPB, CCL20, TNF, CD86, JUN, TGFA, CXCL10, KDM3A, CCL5, ARNT, CD83, IL5, MKI67, CXCR4, MAP3K1, FTMT, MAPK3, BCL2L1, MAP3K2, KLK8, EPAS1, IL10, STAT1, VEGFA, H3-4,
USP28, MMP9, CA9, NDRG1, MST1R, EGFR, BCL2, FGFR2, MTF1, MAPK8, PTGS2, GSR, MAPKAPK2, TGFB1, IL4, CD207, NFKBIA, ICAM1, CDH1, G6PD, IL12B, MMP2, HIF1A, IL1A, PARP1,
NFE2L2, CXCL8, IRF1, MYC, BIRC5, RELA, CASP3, MAPK1, CXCL1, IL2, TP53, IL6, CCR6, FBXW7, MAPK9, CAT, CD40, CXCL5, CCL4, IL1B, CCL27, IFNG, AKT1

Link: http://ctdbase.org/detail.go?type=chem&acc=C029938
